Relations of Saccharomyces cerevisiae AIF1 in curated interaction databases, through Pathway Commons

AIF1 interacts with CCR4 (BioGRID) [PMID 29158339]; SSA2 (IntAct) [PMID 16429126].